ATP1A4 (Homo sapiens): relations recorded in MSigDB transcription factor motif sets

ATP1A4 has its expression controlled by FOXO4; SF1; SRY.